GO term: cell adhesion mediator activity
Species: Rattus norvegicus
Database: Gene Ontology annotations
Description: The binding by a cell-adhesion protein on a cell surface to an adhesion molecule on another cell surface or an external substrate, to mediate adhesion of the cell to the external substrate or to another cell.
Identifier: GO:0098631
Synonyms: cell adhesion molecule; protein binding involved in cell adhesion
Parent terms: is a cell adhesion molecule binding
Child terms with annotated genes: cell adhesion receptor activity (9); laminin receptor activity (3); cell-cell adhesion mediator activity (43); cell-matrix adhesion mediator activity (11)
Aspect: molecular function
Evidence codes: IBA biological aspect of ancestor; IDA direct assay; IEA electronic annotation; IMP mutant phenotype; ISO sequence orthology; ISS sequence or structural similarity

Genes annotated directly (14):
- Adgrl3 (adhesion G protein-coupled receptor L3): enables, ISS; ISO
- Ninj1 (ninjurin 1): enables, IDA PMID:33028854; IEA; ISO
- Nlgn3 (neuroligin 3): enables, ISS; ISO
- Nectin3 (nectin cell adhesion molecule 3): enables, ISO
- Nlgn2 (neuroligin 2): enables, IMP PMID:37865312
- Nlgn1 (neuroligin 1): enables, IMP PMID:37865312
- Nectin1 (nectin cell adhesion molecule 1): enables, IBA; IEA; ISO
- Cdh1 (cadherin 1): enables, IEA; ISO
- Nectin4 (nectin cell adhesion molecule 4): enables, IBA
- Tmigd1 (transmembrane and immunoglobulin domain containing 1): enables, IEA; ISO
- Mip (major intrinsic protein of lens fiber): enables, ISS; IEA; ISO
- Mmrn1 (multimerin 1): enables, ISO
- Cntn2 (contactin 2): enables, ISO
- Vcam1 (vascular cell adhesion molecule 1): enables, IBA; IEA; ISO

Further genes annotated to more specific terms (63):
- Nfasc (neurofascin)
- Dscaml1 (DS cell adhesion molecule-like 1)
- Plaur (plasminogen activator, urokinase receptor)
- Izumo1 (izumo sperm-oocyte fusion 1)
- Itgam (integrin subunit alpha M)
- Cntn4 (contactin 4)
- Clstn1 (calsyntenin 1)
- Cdh5 (cadherin 5)
- Itgad (integrin subunit alpha D)
- Bsg (basigin)
- Cldn19 (claudin 19)
- Madcam1 (mucosal vascular addressin cell adhesion molecule 1)
- Jam3 (junctional adhesion molecule 3)
- Cntn5 (contactin 5)
- Itgb3 (integrin subunit beta 3)
- Itga9 (integrin subunit alpha 9)
- Cd209d (CD209d molecule)
- Cd200r1 (CD200 receptor 1)
- Svep1 (sushi, von Willebrand factor type A, EGF and pentraxin domain containing 1)
- Itgb1 (integrin subunit beta 1)
- Lingo2 (leucine rich repeat and Ig domain containing 2)
- Cntn1 (contactin 1)
- Vtn (vitronectin)
- Igsf9 (immunoglobulin superfamily, member 9)
- Lrrc4c (leucine rich repeat containing 4C)
- Plxnb3 (plexin B3)
- Cldn6 (claudin 6)
- Itga2 (integrin subunit alpha 2)
- Cd200 (Cd200 molecule)
- Nptn (neuroplastin)
- Itgal (integrin subunit alpha L)
- Bcam (basal cell adhesion molecule (Lutheran blood group))
- Cldn3 (claudin 3)
- Epcam (epithelial cell adhesion molecule)
- Cdh9 (cadherin 9)
- Nexn (nexilin (F actin binding protein))
- Dag1 (dystroglycan 1)
- Lrrc4b (leucine rich repeat containing 4B)
- Clstn3 (calsyntenin 3)
- Itga10 (integrin subunit alpha 10)
- Ninj2 (ninjurin 2)
- Esam (endothelial cell adhesion molecule)
- Emilin1 (elastin microfibril interfacer 1)
- Rpsa (ribosomal protein SA)
- Itga1 (integrin subunit alpha 1)
- Emb (embigin)
- Gldn (gliomedin)
- Lrrc4 (leucine rich repeat containing 4)
- Ppp1ca (protein phosphatase 1 catalytic subunit alpha)
- Nrcam (neuronal cell adhesion molecule)
- Itgb2 (integrin subunit beta 2)
- Itgax (integrin subunit alpha X)
- Itga11 (integrin subunit alpha 11)
- Dscam (DS cell adhesion molecule)
- Sirpa (signal-regulatory protein alpha)
- Myot (myotilin)
- Itga2b (integrin subunit alpha 2b)
- Ntng1 (netrin G1)
- Clstn2 (calsyntenin 2)
- Ctnnd1 (catenin delta 1)
- Cd200l1 (CD200 molecule like 1)
- Cttn (cortactin)
- Cd47 (Cd47 molecule)
